UDP-xylosyltransferase activity
Arabidopsis thaliana, Gene Ontology annotations

Catalysis of the transfer of a xylosyl group from UDP-xylose to an acceptor molecule.

Identifier: GO:0035252
Parent terms: is a UDP-glycosyltransferase activity; is a xylosyltransferase activity
Child terms with annotated genes: glycoprotein 2-beta-D-xylosyltransferase activity (1)
Aspect: molecular function
Evidence codes: IBA biological aspect of ancestor; IDA direct assay

Genes annotated directly (8):
- RGXT1 (rhamnogalacturonan xylosyltransferase 1): enables, IDA PMID:17056709; IBA
- RGXT2 (rhamnogalacturonan xylosyltransferase 2): enables, IDA PMID:17056709; IBA
- RGXT3 (RhamnoGalacturonan specific Xylosyltransferase 1): enables, IDA PMID:18755189; IBA
- UF3GT (UDP-glucose:flavonoid 3-o-glucosyltransferase): enables, IDA PMID:21899608
- XGD1 (xylogalacturonan deficient 1): enables, IDA PMID:18460606
- XT1 (xylosyltransferase 1): enables, IDA PMID:16982611; IDA PMID:22670626; IBA
- XT2 (UDP-xylosyltransferase 2): enables, IDA PMID:16982611; IDA PMID:22670626; IBA
- XXT4 (Galactosyl transferase GMA12/MNN10 family protein): enables, IDA PMID:22670626; IBA

Genes annotated directly: enables, IBA (4):
XXT5, XXT3, MGP4, XYLT
